nelson syndrome
Homo sapiens, Harmonizome dataset DISEASES Text-mining Gene-Disease Association Evidence Scores

Set type: disease
Association: gene-disease associations from automated text-mining of biomedical literature
Measurement: association by text-mining

Genes (26):
POMC, CRH, SST, PRL, TRH, PAK3, NR3C1, MTO1, SSTR5, MSH5, TSC22D3, FDX1, MRI1, HPN, MED12, PDYN, GNAS, MKI67, AVP, PTTG1, INS, TXNIP, LATS1, IVD, SSTR2,
HLA-DMA
